HSPA13
Homo sapiens, Harmonizome dataset NURSA Protein-Protein Interactions

heat shock protein 70kDa family, member 13. The protein encoded by this gene is a member of the heat shock protein 70 family and is found associated with microsomes. Members of this protein family play a role in the processing of cytosolic and secretory proteins, as well as in the removal of denatured or incorrectly-folded proteins. The encoded protein contains an ATPase domain and has been shown to associate with a ubiquitin-like protein. [provided by RefSeq, Jul 2008] (NCBI Entrez Gene Database, 6782)

Link: http://www.ncbi.nlm.nih.gov/gene/6782
Set type: interacting protein
Association: protein-protein associations by co-occurrence of proteins in complexes recovered using IP-MS
Measurement: protein complex by immuno-precipitation followed by mass spectrometry

Genes (3):
RAD51, CFAP100, PCBP3
